Organism: Caenorhabditis elegans
Source: Alliance of Genome Resources curated wild-type expression

Genes expressed here (30):
- alx-1 (Apoptosis-linked gene 2-interacting protein X 1): (Nematoda Life Stage, in situ reporter) PMID:16236769
- cdf-1 (Cation diffusion facilitator family protein 1;Zinc transporter 1): (Nematoda Life Stage, in situ reporter) PMID:12015965
- ceh-20 (Homeobox protein ceh-20): (Nematoda Life Stage, in situ reporter) PMID:17084835
- cki-2 (Cyclin-dependent kinase inhibitor domain-containing protein): (Nematoda Life Stage, in situ reporter) PMID:19597327
- cwn-2 (Protein Wnt-2): (Nematoda Life Stage, in situ reporter) PMID:16930586
- dab-1 (PID domain-containing protein): (Nematoda Life Stage, in situ reporter) PMID:14630941
- daf-12 (Nuclear hormone receptor HR3;Nuclear hormone receptor family member daf-12): (Nematoda Life Stage, in situ reporter) PMID:10859169
- ddb-1 (DNA damage-binding protein 1): (Nematoda Life Stage, in situ reporter) PMID:17145765
- dep-1 (Receptor-type tyrosine-protein phosphatase dep-1): (Nematoda Life Stage, in situ reporter) PMID:15901674
- dre-1 (F-box domain-containing protein;F-box protein dre-1): (Nematoda Life Stage, in situ reporter) PMID:17336909
- ect-2 (Protein ECT2): (Nematoda Life Stage, in situ reporter) PMID:16170304
- egl-17 (uncharacterized protein): (Nematoda Life Stage, in situ reporter) PMID:9463355
- egl-18 (Putative transcription factor egl-18): (Nematoda Life Stage, in situ reporter) PMID:12399309; (Nematoda Life Stage, in situ reporter) PMID:14975731
- eor-1 (C2H2-type domain-containing protein;Zinc finger protein): (Nematoda Life Stage, in situ reporter) PMID:12130541
- eor-2 (EOR-2): (Nematoda Life Stage, in situ reporter) PMID:12130541
- eps-8 (SAM domain-containing protein;SH3 domain-containing protein): (Nematoda Life Stage, immunohistochemistry) PMID:16688213; (Nematoda Life Stage, in situ reporter) PMID:16688213
- let-765 (Protein strawberry notch homolog): (Nematoda Life Stage, in situ reporter) PMID:20230814
- lin-12 (lin-12/Notch intracellular domain): (Nematoda Life Stage, in situ reporter) PMID:8647389
- lin-17 (Frizzled-4): (Nematoda Life Stage, in situ reporter) PMID:8804313
- lin-36 (Protein lin-36): (Nematoda Life Stage, in situ reporter) PMID:10393123
- lst-5 (C2H2-type domain-containing protein): (Nematoda Life Stage, in situ reporter) PMID:28041904
- mir-84 (ncRNA): (Nematoda Life Stage, in situ reporter) PMID:15766527
- mom-2 (Protein mom-2): (Nematoda Life Stage, in situ reporter) PMID:15369677; (Nematoda Life Stage, in situ reporter) PMID:16930586
- nhr-57 (Nuclear hormone receptor family member nhr-57): (Nematoda Life Stage, in situ reporter) PMID:31126994
- plx-1 (Sema domain-containing protein): (Nematoda Life Stage, in situ reporter) PMID:15936335; (Nematoda Life Stage, in situ reporter) PMID:11959816
- sel-2 (Putative neurobeachin homolog): (Nematoda Life Stage, in situ reporter) PMID:17215302
- smp-1 (Sema domain-containing protein;Semaphorin-1A): (Nematoda Life Stage, in situ reporter) PMID:15936335
- sur-2 (Mediator of RNA polymerase II transcription subunit 23): (Nematoda Life Stage, in situ reporter) PMID:7557379
- vang-1 (Vang-like protein): (Nematoda Life Stage, in situ reporter) PMID:18724937
- W05B10.4 (Ras-associating domain-containing protein): (Nematoda Life Stage, in situ reporter) PMID:11997343

Structure: P5.ppp
Posterior daughter cell of P5.pp, fuses into hermaphrodite vulD syncytium.
Identifier: WBbt:0004477
Parent terms: is a post-embryonic cell; is a vulval syncytia precursor
